Organism: Homo sapiens
Source: DisGeNET, all sources
Class: Disease or Syndrome

Score below 0.1, mostly text-mined (9):
- TRBV20OR9-2 (T cell receptor beta variable 20/OR9-2 (non-functional))
- B3GAT1 (beta-1,3-glucuronyltransferase 1)
- FCGR3A (Fc gamma receptor IIIa)
- FCGR3B (Fc gamma receptor IIIb)
- GEM (GTP binding protein overexpressed in skeletal muscle)
- KIR3DL1 (killer cell immunoglobulin like receptor, three Ig domains and long cytoplasmic tail 1)
- STAT3 (signal transducer and activator of transcription 3)
- CNTN2 (contactin 2)
- TNF (tumor necrosis factor)

Disease: Lown-Ganong-Levine Syndrome
UMLS: C0024054
